TMOD4 (Homo sapiens): relations recorded in MSigDB transcription factor motif sets

TMOD4 has its expression controlled by CDX2; FOXA1; FOXJ1; MECOM; MEF2A; POU6F1; REPIN1; SP3; TCF12; TCF3; TFAP4; UBP1.